Organism: Macaca mulatta
Source: Gene Ontology annotations
Aspect: biological process
Evidence codes: IBA biological aspect of ancestor; IEA electronic annotation

Genes annotated directly (5):
- GDE1 (glycerophosphodiester phosphodiesterase 1): involved in, IBA
- GDPD1 (glycerophosphodiester phosphodiesterase domain containing 1): involved in, IEA; IBA
- GDPD3 (glycerophosphodiester phosphodiesterase domain containing 3): involved in, IEA
- NAAA: involved in, IEA
- NAPEPLD (N-acyl phosphatidylethanolamine phospholipase D): involved in, IBA

GO term: N-acylethanolamine metabolic process
The chemical reactions and pathways involving N-acylethanolamines. An N-acylethanolamine is an ethanolamine substituted at nitrogen by an acyl group.
Identifier: GO:0070291
Synonyms: N-acylethanolamine metabolism; NAE metabolic process; NAE metabolism
Parent terms: is a primary alcohol metabolic process
